Organism: Canis lupus familiaris
Source: Gene Ontology annotations
Aspect: molecular function
Evidence codes: IBA biological aspect of ancestor; IEA electronic annotation; ISS sequence or structural similarity

Genes annotated directly (5):
- PGK1 (phosphoglycerate kinase 1): enables, IBA; IEA
- MSH2 (mutS homolog 2): contributes to, IEA
- NME1 (non-metastatic cells 1, protein (NM23A) expressed in): enables, ISS
- MSH6 (mutS homolog 6): contributes to, IEA
- LOC119867101 (ATP synthase subunit alpha, mitochondrial-like): enables, IBA; IEA

Genes annotated directly: enables, IEA (17):
- RUVBL1 (RuvB like AAA ATPase 1)
- APAF1 (apoptotic peptidase activating factor 1)
- VCP (valosin containing protein)
- PGK2 (phosphoglycerate kinase 2)
- ATP5F1A (ATP synthase F1 subunit alpha)
- ABCD1 (ATP binding cassette subfamily D member 1)
- MYO9B (myosin IXB)
- RUVBL2 (RuvB like AAA ATPase 2)
- COQ8A (coenzyme Q8A)
- MIEF1 (mitochondrial elongation factor 1)
- PRKAG2 (protein kinase AMP-activated non-catalytic subunit gamma 2)
- MYO3A (myosin IIIA)
- GCLC (glutamate-cysteine ligase catalytic subunit)
- ERN1 (endoplasmic reticulum to nucleus signaling 1)
- MYH10 (myosin heavy chain 10)
- LONP1 (lon peptidase 1, mitochondrial)
- MYH9 (myosin heavy chain 9)

GO term: ADP binding
Binding to ADP, adenosine 5'-diphosphate.
Identifier: GO:0043531
Synonyms: adenosine 5'-diphosphate binding; adenosine diphosphate binding
Parent terms: is a adenyl ribonucleotide binding; is a anion binding
